# regulation of CD40 signaling pathway

Organism: Sus scrofa
Source: Gene Ontology annotations
Aspect: biological process
Evidence codes: IEA electronic annotation

Any process that modulates the frequency, rate or extent of signaling via the CD40 signaling pathway.

Genes annotated directly (1):
- SHARPIN (SHANK associated RH domain interactor): involved in, IEA

Further genes annotated to more specific terms (3):
- SLAMF1 (signaling lymphocytic activation molecule family member 1)
- TREM2 (triggering receptor expressed on myeloid cells 2)
- TNFAIP3 (TNF alpha induced protein 3)

Identifier: GO:2000348
Synonyms: regulation of CD40 signalling pathway
Parent terms: is a regulation of signal transduction
Regulates: regulates CD40 signaling pathway
Child terms with annotated genes: negative regulation of CD40 signaling pathway (2); positive regulation of CD40 signaling pathway (1)
